Organism: Homo sapiens
Source: MSigDB 2026.2.Hs, KEGG legacy pathways

Members (42):
- ARAF (A-Raf proto-oncogene, serine/threonine kinase)
- BRAF (B-Raf proto-oncogene, serine/threonine kinase)
- CCND1 (cyclin D1)
- CDH1 (cadherin 1)
- CDK4 (cyclin dependent kinase 4)
- CDKN1A (cyclin dependent kinase inhibitor 1A)
- CDKN2A (cyclin dependent kinase inhibitor 2A)
- CXCL8 (C-X-C motif chemokine ligand 8)
- DAPK1 (death associated protein kinase 1)
- DAPK2 (death associated protein kinase 2)
- DAPK3 (death associated protein kinase 3)
- E2F1 (E2F transcription factor 1)
- E2F2 (E2F transcription factor 2)
- E2F3 (E2F transcription factor 3)
- EGF (epidermal growth factor)
- EGFR (epidermal growth factor receptor)
- ERBB2 (erb-b2 receptor tyrosine kinase 2)
- FGFR3 (fibroblast growth factor receptor 3)
- HRAS (HRas proto-oncogene, GTPase)
- KRAS (KRas proto-oncogene, GTPase)
- MAP2K1 (mitogen-activated protein kinase kinase 1)
- MAP2K2 (mitogen-activated protein kinase kinase 2)
- MAPK1 (mitogen-activated protein kinase 1)
- MAPK3 (mitogen-activated protein kinase 3)
- MDM2 (MDM2 proto-oncogene)
- MMP1 (matrix metallopeptidase 1)
- MMP2 (matrix metallopeptidase 2)
- MMP9 (matrix metallopeptidase 9)
- MYC (MYC proto-oncogene, bHLH transcription factor)
- NRAS (NRAS proto-oncogene, GTPase)
- PGF (placental growth factor)
- RAF1 (Raf-1 proto-oncogene, serine/threonine kinase)
- RASSF1 (Ras association domain family member 1)
- RB1 (RB transcriptional corepressor 1)
- RPS6KA5 (ribosomal protein S6 kinase A5)
- THBS1 (thrombospondin 1)
- TP53 (tumor protein p53)
- TYMP (thymidine phosphorylase)
- VEGFA (vascular endothelial growth factor A)
- VEGFB (vascular endothelial growth factor B)
- VEGFC (vascular endothelial growth factor C)
- VEGFD (vascular endothelial growth factor D)

Gene list: KEGG_BLADDER_CANCER
Bladder cancer. Bladder cancer arise and progress along two distinctive pathways. The first of these is often preceded by simple and papillary hyperplasia and exhibits a tumour morphology that is low-grade, superficial and papillary. Papillary carcinoma has a tendency to recur locally, but rarely invades and metastasizes. These tumors frequently show a constitutive activation of the receptor tyrosine kinase-Ras pathway, exhibiting activating mutations in the HRAS and fibroblast growth factor receptor 3 (FGFR3) genes. The second tumour pathway is characterized by high-grade muscle-invasive tumours, which either originate from flat carcinoma in situ (CIS)/severe dysplasia or arise de novo. Over half of these tumours show defects in the tumour suppressors p53 and/or the retinoblastoma protein (RB) genes and pathways, and over 50% of these tumours progress to local and distant metastases. Some of the cell cycle-related molecules show evidence of epigenetic modulation through aberrant promoter hypermethylation in invasive bladder cancer. Invasion and metastases are promoted by several factors that alter the tumour microenvironment, including the aberrant expression of E-cadherins (E-cad), matrix metalloproteinases (MMPs), angiogenic factors such as vascular endothelial growth factor (VEGF).
Exact source: hsa05219
